Organism: Homo sapiens
Source: KEA3, Cheng.PPI library
Content: binding partners compiled by Cheng and colleagues

Interacting proteins (12):
- ANXA1 (annexin A1)
- EEF2 (eukaryotic translation elongation factor 2)
- H3-4 (H3.4 histone, cluster member)
- MBP (myelin basic protein)
- MYH10 (myosin heavy chain 10)
- MYH14 (myosin heavy chain 14)
- MYH9 (myosin heavy chain 9)
- PLCB1 (phospholipase C beta 1)
- PLCB2 (phospholipase C beta 2)
- PLCB3 (phospholipase C beta 3)
- PLCG1 (phospholipase C gamma 1)
- TRPM6 (transient receptor potential cation channel subfamily M member 6)

Kinase: TRPM7 (transient receptor potential cation channel subfamily M member 7)
